Factor: BAP1 (BRCA1 associated deubiquitinase 1) (part 2 of 2)
Species: Homo sapiens
Database: GTRD 20.06
Method: at least one ChIP-seq meta-cluster of the factor in the promoter, -1000 to +100 bp from the transcription start site

Bound genes, continued:
LINC01589, LINC01775, LINC01962, LINC02453, LINC02614, LINC02684, LINC02980, LINC03009, LINC03100, LIPC-AS1, LIPT1, LIPT2, LIPT2-AS1, LMAN2, LMBR1, LMBRD1, LMBRD2, LMNB2, LMTK2, LNC-LBCS, LNCOC1, LNP1, LOC100288637, LOC100507250, LOC101927259,
LOC101927702, LOC101928053, LOC105372295, LOC105372480, LOC105373888, LOC107984643, LOC107984948, LOC122526780, LOC124900275, LOC124900430, LOC124901355, LOC124901582, LOC124902280, LOC124902453, LOC124903031, LOC124903629, LOC124903931, LOC124904695, LOC124904795, LOC124904890, LOC124904917, LOC127814295, LONP2, LPIN1, LPXN,
LRATD2, LRIG3, LRIG3-DT, LRP10, LRP11, LRP12, LRP3, LRP6, LRPAP1, LRPPRC, LRRC1, LRRC23, LRRC27, LRRC28, LRRC31, LRRC36, LRRC37A3, LRRC37A5P, LRRC37A6P, LRRC40, LRRC41, LRRC47, LRRC49, LRRC56, LRRC59,
LRRD1, LRRFIP2, LRSAM1, LSG1, LSM14A, LSM5, LSR, LTA4H, LTAP1, LTBP2, LTBP4, LTBR, LTN1, LTV1, LUC7L, LUC7L2, LUC7L3, LYPD6B, LYPLA2, LYRM7, LYSET, LYSMD1, LZIC, MAD1L1, MADCAM1,
MADD, MAF1, MAFK, MAG, MAGIX, MAGOH, MAGOH-DT, MAGOHB, MAIP1, MAK16, MALAT1, MALSU1, MAML2, MAML3, MAN1A2, MAN2C1, MANBAL, MAOA, MAP1A, MAP1LC3B, MAP2, MAP2K2, MAP2K4, MAP3K1, MAP3K10,
MAP3K11, MAP3K12, MAP3K14, MAP3K7, MAP4K1, MAP7D1, MAPK14, MAPK1IP1L, MAPK8, MAPK8IP3, MAPKAPK5, MAPKAPK5-AS1, MAPKBP1, MARCHF5, MARCHF7, MARCHF8, MARF1, MARK3, MARK4, MARS1, MASTL, MAT2A, MATCAP2, MATR3, MAU2,
MAX, MAZ, MB21D2, MBD3, MBD5, MBOAT7, MBTPS1, MBTPS2, MCAT, MCEE, MCF2L, MCL1, MCM10, MCM2, MCM4, MCM7, MCMBP, MCOLN1, MDC1, MDH1, MDH2, MDM4, MDN1, MED1, MED12L,
MED15, MED18, MED22, MED23, MED27, MED31, MED4, MED6, MED9, MEF2A, MEMO1, MEN1, METTL1, METTL13, METTL17, METTL25, METTL25B, METTL3, METTL4, METTL5, METTL9, MFAP3, MFN1, MFSD11, MFSD8,
MGME1, MGRN1, MGST3, MHENCR, MIA2, MIA2-AS1, MIA3, MIAT, MICOS10, MICOS10-DT, MIDEAS, MIDN, MIEF1, MIEN1, MIER1, MINCR, MINDY2, MINDY2-DT, MIPEP, MIPEPP3, MIR1289-1, MIR1302-3, MIR1538, MIR210, MIR210HG,
MIR2113HG, MIR22HG, MIR3124, MIR3143, MIR3180-5, MIR3189, MIR320A, MIR3613, MIR3912, MIR3928, MIR3936HG, MIR4259, MIR4453HG, MIR4470, MIR4482, MIR4492, MIR4512, MIR4520-2, MIR4530, MIR4638, MIR4727, MIR5091, MIR5188, MIR548AW, MIR574,
MIR6089, MIR6853, MIR7-3, MIR7-3HG, MIR7155, MIR933, MIS12, MIS18BP1, MITD1, MITF, MKLN1, MKLN1-AS, MKNK2, MKRN1, MKRN2, MLEC, MLF2, MLLT1, MLLT10, MMACHC, MMADHC, MMRN2, MMS22L, MMUT, MNAT1,
MNT, MOB3A, MOB3B, MOB4, MOCS3, MOK, MORF4L1, MORN1, MOSPD3, MPC2, MPDU1, MPDU1-AS1, MPHOSPH10, MPLKIP, MPST, MREG, MRM3, MROH8, MRPL1, MRPL12, MRPL16, MRPL18, MRPL19, MRPL2, MRPL20,
MRPL21, MRPL24, MRPL27, MRPL3, MRPL30, MRPL33, MRPL34, MRPL38, MRPL4, MRPL40, MRPL43, MRPL44, MRPL45, MRPL46, MRPL47, MRPL48, MRPL51, MRPL53, MRPL54, MRPL55, MRPL57, MRPL58, MRPL9, MRPS10, MRPS11,
MRPS12, MRPS14, MRPS15, MRPS17, MRPS18B, MRPS18C, MRPS21, MRPS23, MRPS24, MRPS26, MRPS27, MRPS28, MRPS31, MRPS31P5, MRPS33, MRPS34, MRPS35, MRPS7, MRRF, MRS2, MRTFB, MRTO4, MSANTD4, MSH6, MST1,
MST1L, MSX1, MT-RNR1, MT-TF, MT-TP, MTA2, MTA3, MTCH1, MTCH2, MTERF1, MTERF3, MTERF4, MTF2, MTG1, MTG2, MTHFD2L, MTHFR, MTHFSD, MTIF2, MTMR14, MTMR9, MTOR, MTPN, MTR, MTRES1,
MTRF1, MTRF1L, MTTP, MTX1, MTX3, MXD1, MXI1, MYADM, MYCBP2, MYDGF, MYG1, MYH10, MYL12-AS1, MYL12A, MYL12B, MYL5, MYL6B, MYO19, MYO1C, MYO5C, MYRF, MYSM1, MZF1, MZT2A, N4BP1,
NAA15, NAA20, NAA25, NAA35, NAA38, NAA40, NAALADL2, NABP2, NACA, NACC1, NAE1, NAF1, NAP1L4, NAPEPLD, NARS1, NAT10, NAT14, NAV2, NBEA, NBN, NBPF11, NBR1, NBR2, NCAPD2, NCAPD2P1,
NCAPG, NCAPG2, NCBP2, NCBP2AS2, NCBP3, NCKIPSD, NCOA3, NCOA4, NCOA5, NCOA7, NCOR1, NCOR2, NCSTN, NDC1, NDC80, NDE1, NDOR1, NDRG1, NDST2, NDUFA10, NDUFA11, NDUFA13, NDUFA2, NDUFA3, NDUFA6,
NDUFA6-DT, NDUFA7, NDUFAF1, NDUFAF6, NDUFAF8, NDUFB1, NDUFB10, NDUFB3, NDUFB5, NDUFB7, NDUFB9, NDUFC1, NDUFC2, NDUFC2-KCTD14, NDUFS1, NDUFS3, NDUFS7, NDUFV1, NDUFV1-DT, NDUFV2, NDUFV2-AS1, NECAP1, NECTIN3, NEDD8, NEDD8-MDP1,
NEK2, NEK9, NELFA, NELFB, NELFE, NEMF, NFAT5, NFATC1, NFATC2IP, NFE2L2, NFIB, NFKB2, NFKBID, NFKBIL1, NFKBIZ, NFX1, NFXL1, NFYA, NFYB, NFYC, NGRN, NHLRC1, NHLRC2, NHP2, NHS,
NICN1, NIF3L1, NIFK-AS1, NIP7, NIPA1, NIPA2, NIPSNAP2, NKAP, NKAPD1, NKAPP1, NKIRAS2, NKTR, NLE1, NLGN2, NLK, NLN, NLRX1, NME1, NME1-NME2, NME6, NME7, NMNAT1, NMT1, NMUR1, NOC4L,
NOCT, NOL11, NOL12, NOL6, NOL7, NOL8, NOL9, NOLC1, NOM1, NOP10, NOP14, NOP16, NOP53, NOP9, NORAD, NOS3, NOSIP, NOXA1, NOXO1, NPAT, NPDC1, NPIPB2, NPLOC4, NPM1, NPRL2,
NPRL3, NR1H3, NR2F2, NR4A2, NR6A1, NRAS, NRAV, NRDC, NRF1, NRSN2-AS1, NSA2, NSD3, NSFL1C, NSL1, NSUN3, NSUN4, NSUN6, NTAN1, NTHL1, NUB1, NUBP1, NUCB2, NUCKS1, NUCLEOLIN, NUDCD1,
NUDCD3, NUDT13, NUDT16, NUDT16-DT, NUDT5, NUF2, NUFIP1, NUP107, NUP133, NUP153, NUP214, NUP37, NUP42, NUP43, NUP54, NUP85, NUP93, NUP93-DT, NUP98, NUS1, NUTF2, NUTM1, NVL, NXF1, OARD1,
OAZ3, OCEL1, OCIAD1, ODAD1, ODAD3, ODR4, OFD1, OGA, OGFOD2, OGFOD3, OGT, OLMALINC, OMA1, OPA1, OPLAH, ORC1, ORC3, ORC4, ORC6, ORMDL3, OSBP2, OSBPL11, OSBPL8, OSBPL9, OSCAR,
OSGEPL1, OST4, OSTM1, OTUB1, OTUD1, OTUD4, OTUD5, OTUD7B, OVCA2, OXLD1, OXNAD1, OXR1, P4HB, PA2G4, PABPC1, PABPC4, PACRG, PACS2, PAFAH1B3, PAFAH2, PAGR1, PAIP1, PAIP2, PALB2, PALS1,
PANK4, PAPSS1, PAQR3, PAQR4, PARAIL, PARD6B, PARD6G-AS1, PARK7, PARL, PARN, PARP8, PARPBP, PATL1, PATL1-DT, PATZ1, PAWRP1, PAX6, PAXBP1, PAXIP1, PAXIP1-DT, PCBP1, PCBP1-AS1, PCBP2, PCID2, PCLAF,
PCMT1, PCMTD1, PCNX3, PCNX4, PCNX4-DT, PCSK7, PCTP, PCYT1A, PDAP1, PDCD11, PDCD2, PDCD6, PDCD6IP, PDCL3, PDE3A, PDE4A, PDE6D, PDE8A, PDGFC, PDHB, PDHX, PDIA3, PDIA6, PDK4, PDPR2P,
PDSS2, PDXDC1, PDZK1IP1, PEF1, PELI2, PELP1, PELP1-DT, PEMT, PES1, PET100, PEX10, PEX11B, PEX12, PEX19, PEX3, PEX39, PEX5, PFDN4, PFKFB2, PFKFB3, PFKFB3-AS1, PFKM, PFN2, PGAM1, PGAM1P5,
PGAM5, PGAP2, PGBD2, PGBD4, PGGT1B, PGK1, PGS1, PHAX, PHB2, PHF12, PHF13, PHF20L1, PHF23, PHF3, PHF5A, PHF7, PHF8, PHIP, PHKA2, PHKB, PHLDB1, PHLDB2, PHLPP1, PHRF1, PHYHD1,
PIBF1, PICALM, PICK1, PIDD1, PIERCE2, PIF1, PIGF, PIGG, PIGL, PIGP, PIGQ, PIGU, PIGV, PIGW, PIGZ, PIH1D1, PIH1D2, PIK3C2A, PIK3C3, PIK3CA, PIK3CA-DT, PIK3R3, PIN1, PIN1-DT, PINX1,
PIP4P2, PIPOX, PISD, PJVK, PKD1, PKIB, PKIG, PKM, PKMYT1, PKNOX1, PKP4, PLA2G12A, PLA2G6, PLAC1, PLAGL2, PLEKHA1, PLEKHG2, PLEKHJ1, PLEKHM3, PLK3, PLK4, PLPPR2, PLXDC1, PMM1, PMP22,
PMPCB, PMS2P4, PMVK, PNISR, PNKD, PNMT, PNN, PNPLA4, PNPLA6, PNPLA8, POFUT1, POFUT2, POFUT3, POGLUT1, POLA1, POLD3, POLDIP3, POLE, POLE3, POLE4, POLG, POLG-DT, POLG2, POLK, POLR1C,
POLR1G, POLR2C, POLR2E, POLR2G, POLR2J3-UPK3BL2, POLR2J4, POLR2K, POLR2L, POLR2M, POLR3B, POLR3C, POLR3D, POLR3E, POM121, POM121C, POMZP3, POP7, POR, POU2F1, PPAN, PPAN-P2RY11, PPCDC, PPEF1, PPFIA3, PPIB,
PPIH, PPIL2, PPIL3, PPIL4, PPIL6, PPIP5K2, PPM1A, PPM1H, PPME1, PPP1CA, PPP1R10, PPP1R11, PPP1R12C, PPP1R13L, PPP1R2, PPP1R21, PPP1R35, PPP1R37, PPP1R3B, PPP1R3E, PPP1R8, PPP2R3B, PPP2R5B, PPP2R5C, PPP2R5E,
PPP4R3A, PPP4R3B, PPP4R3B-DT, PPP5D1P, PPP6C, PPP6R1, PPP6R2, PPP6R3, PPT2, PPT2-EGFL8, PRAF2, PRAME, PRAME-AS, PRCC, PRCP, PRDM10, PRDM4, PRDX1, PRDX2, PRDX4, PRELID2, PRELID3A, PRELID3B, PRIMPOL, PRKAB1,
PRKAB2, PRKCI, PRKCSH, PRKDC, PRKN, PRKRA, PRKRIP1, PRMT3, PRMT5, PRMT5-DT, PRORSD1P, PROSER3, PROX1, PROX1-AS1, PRPF18, PRPF31, PRPF38A, PRPF40A, PRPF6, PRPSAP1, PRR11, PRR3, PRRC2B, PRRG2, PRRT1,
PRRT3-AS1, PRSS23, PRSS27, PRXL2B, PRXL2C, PSCA, PSEN2, PSENEN, PSIP1, PSKH1, PSMA1, PSMA3-AS1, PSMA6, PSMA7, PSMB1, PSMB10, PSMB6, PSMB7, PSMC2, PSMC4, PSMD1, PSMD11, PSMD14, PSMD14-DT, PSMD3,
PSMD5, PSMD6, PSMD7, PSMD7-DT, PSME3, PSME3IP1, PSMF1, PSMG2, PSMG3, PSMG3-AS1, PSTK, PTAR1, PTBP1, PTBP3, PTCD1, PTCD2, PTDSS1, PTDSS2, PTEN, PTGES2, PTGES2-DT, PTGES3, PTK2B, PTMA, PTOV1,
PTOV1-AS1, PTPN11, PTPN21, PTPN23, PTPN23-DT, PTPN4, PTPN6, PTPN9, PTPRA, PTPRD, PTPRD-AS1, PTPRK, PTRHD1, PUF60, PUM1, PUM2, PUM3, PURB, PURG, PWP1, PXK, PXMP2, PXN, PXYLP1, PYURF,
QRICH1, QRSL1, QTMAN, QTRT1, QTRT2, R3HCC1, R3HDM1, RAB11A, RAB11FIP2, RAB12, RAB18, RAB1A, RAB22A, RAB29, RAB2B, RAB32, RAB34, RAB3A, RAB3C, RAB3D, RAB3GAP1, RAB3IL1, RAB5A, RAB5C, RAB5IF,
RAB6A, RAB7A, RAB9A, RABAC1, RABGGTA, RABL2A, RAC1, RACK1, RAD1, RAD17, RAD21, RAD23B, RAD51, RAD51-AS1, RAD51AP1, RAD52, RAD9B, RAET1K, RAF1, RAG1, RAI1, RAI14, RALA, RALBP1, RALGAPB,
RALGPS1, RANBP1, RANBP10, RANBP2, RANBP6, RANBP9, RANGAP1, RAP1B, RAP2A, RAPGEF1, RAPGEF2, RARS1, RARS2, RASAL2, RASAL2-AS1, RASIP1, RASSF6, RB1CC1, RBBP4, RBBP5, RBBP8, RBFOX2, RBL1, RBM15B, RBM17,
RBM18, RBM22, RBM25, RBM28, RBM33, RBM33-DT, RBM39, RBM42, RBM45, RBM47, RBM7, RBMXL1, RBPJ, RBSN, RCBTB2, RCC1, RCC1L, RCC2, RCE1, RCHY1, RCN1, RCN3, RCOR3, RECQL5, REEP5,
REL, REL-DT, REPIN1, RER1, RERE, REX1BD, REXO1, REXO2, REXO4, RFC1, RFC2, RFC3, RFC5, RFK, RFWD3, RFX1, RFX2, RGP1, RGS5, RGS9, RHBDD3, RHOF, RHOT1, RHOT2, RIC8A,
RIC8B, RICTOR, RIF1, RIMOC1, RINT1, RIPK1, RIPK2, RITA1, RLF, RLIM, RMDN3, RMI1, RMND1, RMND5A, RMND5B, RMP24, RN7SKP114, RN7SKP175, RN7SL2, RN7SL521P, RNA5SP283, RNA5SP89, RNASE4, RNASEH1, RNASEH1-DT,
RND3, RNF113A, RNF114, RNF115, RNF121, RNF123, RNF135, RNF141, RNF144B, RNF166, RNF167, RNF168, RNF170, RNF185, RNF19A, RNF213, RNF213-AS1, RNF214, RNF216, RNF216P1, RNF25, RNF26, RNF38, RNF41, RNF44,
RNF6, RNF8, RNFT2, RNH1, RNPC3, RNPC3-DT, RNPS1, RNU12, RNU4-2, RNU4ATAC, RNU5E-1, RNU5E-6P, RNU6-1, RNU6-841P, RNU6-92P, RNU6ATAC, RNU7-27P, RNVU1-14, RNVU1-4, RO60, ROBO3, RORA-AS1, RPA2, RPA3, RPAP2,
RPE, RPF1, RPF2, RPGRIP1L, RPL10, RPL10A, RPL10P15, RPL12, RPL13, RPL13A, RPL13P5, RPL17, RPL17-C18orf32, RPL18, RPL19, RPL22, RPL23AP7, RPL23AP79, RPL24, RPL26, RPL26L1, RPL26L1-AS1, RPL27, RPL27A, RPL29,
RPL3, RPL30, RPL31, RPL34, RPL34-DT, RPL35, RPL36, RPL37, RPL38, RPL4, RPL5, RPL6, RPL7A, RPL8, RPL9, RPLP2, RPN1, RPN2, RPP14, RPP38, RPP38-DT, RPP40, RPRD1B, RPRD2, RPS11,
RPS12, RPS13, RPS14, RPS15, RPS15A, RPS16, RPS17, RPS18, RPS19, RPS2, RPS20, RPS21, RPS21-DT, RPS23, RPS24, RPS25, RPS26, RPS27, RPS27L, RPS28, RPS3A, RPS6, RPS6KA5, RPS6KB2, RPS7,
RPSAP31, RPTOR, RPUSD2, RRM1, RRN3, RRN3P1, RRP1, RRP12, RRP15, RRP1B, RRS1, RRS1-DT, RSAD1, RSBN1, RSBN1L, RSF1, RSPH3, RSPRY1, RSRC1, RSRC2, RSU1, RTEL1, RTEL1-TNFRSF6B, RTF2, RTN4IP1,
RTTN, RUBCN, RUFY2, RUSC1, RUSC2, RUSF1, RUSF1-DT, RWDD1, RWDD3, RWDD3-DT, RXRB, RXYLT1, S100A11, SACK1D, SAE1, SALL2, SAMD11, SAP30, SAP30-DT, SAP30BP, SAR1A, SAR1B, SARAF, SARS2, SART1,
SASS6, SAYSD1, SBDS, SBDSP1, SBNO1, SBNO1-AS1, SBNO2, SCAANT1, SCAF1, SCAF11, SCAF8, SCAMP1, SCAMP1-AS1, SCAMP5, SCAND1, SCAP, SCARNA16, SCARNA2, SCIN, SCMH1, SCMH1-DT, SCO1, SCRIB, SCRN3, SCYL1,
SDAD1, SDAD1P1, SDE2, SDHAF2, SDHAF3, SDHB, SDHD, SDK1, SDR39U1, SEC13, SEC14L1, SEC16A, SEC22B, SEC22C, SEC23IP, SEC24C, SEC31A, SEC61B, SEC62, SECISBP2, SECISBP2L, SEL1L, SELENOH, SELENOK, SELENOW,
SEMA4C, SEMA6A, SENP1, SENP5, SEPSECS, SEPTIN1, SEPTIN10, SEPTIN11, SEPTIN2, SEPTIN7, SEPTIN7-DT, SEPTIN7P13, SEPTIN7P2, SERINC1, SERP1, SERTAD3, SERTAD3-AS1, SET, SETD1A, SETD4, SETDB1, SETMAR, SETX, SEZ6, SF3A1,
SF3A2, SF3A3, SF3B2, SF3B3, SF3B4, SF3B5, SF3B6, SFR1, SFSWAP, SGMS2, SGO2, SGPL1, SGTA, SGTB, SH2B1, SH2B2, SH3BGRL, SH3BP4, SH3BP5L, SH3GL1, SHANK2, SHARPIN, SHLD3, SHPRH, SIAH2,
SIGIRR, SIK2, SIL1, SINHCAF, SIPA1L3, SIRAL2, SIRT1, SIRT5, SIRT6, SIVA1, SKA2, SKA3, SKI, SKIC2, SKIC8, SKP1, SKP2, SLBP, SLC11A2, SLC12A5, SLC12A5-AS1, SLC12A6, SLC16A5, SLC22A5, SLC24A1,
SLC25A11, SLC25A16, SLC25A26, SLC25A3, SLC25A32, SLC25A36, SLC25A4, SLC25A44, SLC25A46, SLC25A5, SLC25A5-AS1, SLC25A51, SLC25A53, SLC26A6, SLC27A4, SLC27A5, SLC2A8, SLC30A5, SLC30A6, SLC30A6-DT, SLC33A1, SLC35A3, SLC35B1, SLC35B2, SLC35B4,
SLC35D1, SLC35E1, SLC35E2B, SLC35F5, SLC35H1, SLC38A2, SLC38A6, SLC39A1, SLC39A13, SLC39A3, SLC39A6, SLC39A7, SLC39A9, SLC3A2, SLC44A1, SLC44A2, SLC46A1, SLC4A10, SLC4A1AP, SLC4A2, SLC60A2, SLC60A2-DT, SLC66A3, SLC6A6, SLC71A2,
SLC71A3P, SLC7A11, SLC7A5, SLC9A1, SLC9A8, SLC9B1, SLC9D1, SLIRP-OT1, SLU7, SLX4, SLX9, SMAD4, SMAD5, SMAD6, SMAD7, SMARCA4, SMARCAD1, SMARCAD1-DT, SMARCC2, SMARCD2, SMARCE1, SMC2, SMC3, SMC5, SMG1P3,
SMG5, SMG6, SMG7, SMG7-AS1, SMG8, SMIM12, SMIM13, SMIM26, SMIM29, SMNDC1, SMPD2, SMPD3, SMU1, SMUG1, SMYD5, SNAP23, SNAP25-AS1, SNAP47, SNAPC2, SNAPC3, SNAPC4, SNAPC5, SNF8, SNHG1, SNHG10,
SNHG11, SNHG16, SNHG17, SNHG19, SNHG20, SNHG21, SNHG3, SNHG32, SNHG5, SNHG7, SNORA13, SNORA48, SNORA78, SNORD101, SNORD12C, SNORD13, SNORD25, SNORD26, SNORD27, SNORD43, SNORD48, SNORD54, SNORD58B, SNORD60, SNORD95,
SNRNP200, SNRNP27, SNRPB, SNRPB2, SNRPC, SNRPD1, SNRPD3, SNRPE, SNRPF, SNRPF-DT, SNRPG, SNUPN, SNW1, SNX1, SNX12, SNX16, SNX24, SNX29, SNX30, SNX30-DT, SNX5, SNX8, SOCS1, SOCS2, SOCS2-AS1,
SOCS3, SOCS3-DT, SOCS5, SOD2, SOS1, SOWAHC, SOX12, SOX6, SP2, SP3, SPACA5, SPACA9, SPAG16, SPAG8, SPATA1, SPATA17, SPATA20, SPATA4, SPDL1, SPEF2, SPG11, SPHK2, SPIRE1, SPIRE2, SPMIP4,
SPNS1, SPOP, SPPL2A, SPRED2, SPRING1, SPRY2, SPRYD4, SPRYD7, SPTY2D1, SRCAP, SREK1, SRF, SRFBP1, SRI, SRP54, SRP9, SRPRA, SRR, SRRD, SRRM1, SRRM3, SRSF10, SRSF11, SRSF2, SRSF3,
SRSF5, SRSF9, SRXN1, SS18, SS18L1, SSBP1, SSBP2, SSBP4, SSNA1, SSR1, SSR2, SSR3, SSRP1, SSU72, SSU72-AS1, ST13, ST3GAL2, STAG2, STAM, STAM-DT, STAM2, STARD3, STARD9, STAT1, STAT2,
STAT3, STAU1, STIM1, STK11, STK16, STK17A, STK24, STK3, STK32C, STK35, STK36, STK4, STK4-DT, STKLD1, STMN3, STMP1, STOML1, STOML2, STPG1, STRADB, STRBP, STRIP1, STX10, STX16, STX16-NPEPL1,
STX18, STX18-AS1, STX5-DT, STXBP2, STXBP4, STYXL1, SUDS3, SUGCT, SUGP1, SUGT1, SUGT1-DT, SUGT1P3, SUMO1, SUMO2, SUN3, SUPT16H, SUPT20H, SUPT4H1, SUPT5H, SUPT7L, SUPV3L1, SURF4, SUV39H2, SVBP, SYAP1,
SYCE3, SYF2, SYMPK, SYNCRIP, SYNGAP1, SYNGR2, SYNJ2, SYNRG, SYP, SYT3, SYT7, SZRD1, TAB2, TAB3, TACC1, TACC3, TACO1, TADA3, TAF1, TAF12, TAF15, TAF1D, TAF3, TAF5L, TAF7,
TAF9, TAFA2, TAGAP-AS1, TANK, TAOK3, TAPT1, TAPT1-AS1, TARBP2, TARDBP, TARS2, TAS1R1, TATDN1, TATDN3, TBC1D12, TBC1D13, TBC1D14, TBC1D15, TBC1D17, TBC1D19, TBC1D22A, TBC1D23, TBC1D31, TBC1D5, TBCA, TBCCD1,
TBCD, TBCEL, TBL1X, TBL1XR1, TBL3, TBP, TBPL1, TBX18, TBX6, TCEA1, TCEA2, TCEANC, TCEANC2, TCF12, TCF19, TCF3, TCF4, TCP1, TCP11L2, TDP2, TDRD7, TEAD1, TEAD2, TEDC1, TEFM,
TENT2, TEPSIN, TERF2, TESMIN, TEX10, TEX19, TEX264, TFAP2A, TFAP4, TFB2M, TFE3, TFEB, TFIP11, TFIP11-DT, TFPT, TGIF2, TGS1, THAP1, THAP10, THAP12, THAP2, THAP6, THAP8, THAP9, THAP9-AS1,
THBS3, THBS4, THEM4, THEM6, THOC1, THOC5, THOC7, THRAP3, THUMPD1, TIA1, TIFA, TIGD1, TIGD2, TIGD4, TIGD5, TIGD6, TIMM10B, TIMM13, TIMM21, TIMM22, TIMM29, TIMM50, TIMM8B, TIMM9, TIMMDC1,
TIPIN, TIPRL, TJAP1, TJP3, TK1, TK2, TLCD3B, TLK2, TLN1, TLN2, TM2D1, TM4SF19-AS1, TM9SF4, TMA16, TMBIM1, TMBIM6, TMC4, TMCO1, TMED2, TMEM106B, TMEM11, TMEM11-DT, TMEM126A, TMEM128, TMEM129,
TMEM134, TMEM138, TMEM147, TMEM147-AS1, TMEM160, TMEM161B, TMEM161B-DT, TMEM167B, TMEM168, TMEM175, TMEM178A, TMEM179B, TMEM18, TMEM18-DT, TMEM186, TMEM187, TMEM192, TMEM198, TMEM198B, TMEM200B, TMEM203, TMEM205, TMEM208, TMEM209, TMEM218,
TMEM222, TMEM230, TMEM232, TMEM242, TMEM245, TMEM256, TMEM260, TMEM30A-DT, TMEM33, TMEM39A, TMEM41A, TMEM41B, TMEM51, TMEM51-AS1, TMEM59, TMEM68, TMEM69, TMEM70, TMEM79, TMEM87B, TMEM9B, TMPO, TMPOP2, TMSB4X, TMTC3,
TNFAIP1, TNFAIP3, TNFRSF10C, TNFRSF18, TNIP1, TNIP2, TNKS, TNNT1, TNPO2, TNPO3, TNRC18, TNS3, TOB1, TOB1-AS1, TOB2, TOM1L2, TOMM20L, TOMM22, TOMM40, TOMM6, TOP2A, TOP3B, TOPBP1, TOR1A, TOR1AIP1,
TOR1AIP2, TOR1B, TOR2A, TOX4, TP53, TP53BP1, TP53TG1, TPBG, TPGS2, TPI1P2, TPK1, TPM1, TPM3, TPR, TPRA1, TPRG1L, TPRKB, TPST1, TRA2A, TRABD, TRAF6, TRAF7, TRAK2, TRAM1, TRAP1,
TRAPPC10, TRAPPC13, TRAPPC2, TRAPPC3, TRAPPC4, TRAPPC6B, TRCR1, TRDMT1, TRIAP1, TRIM11, TRIM23, TRIM35, TRIM41, TRIM5, TRIM68, TRIP10, TRIP11, TRIP13, TRIP4, TRIR, TRMT1, TRMT10A, TRMT10B, TRMT10C, TRMT13,
TRMT2A, TRMT44, TRMT5, TRMT61A, TRMT61B, TRMU, TRNAU1AP, TRPC4AP, TRUB1, TRUB2, TSC1, TSC2, TSEN34, TSFM, TSG101, TSGA10, TSLIG1, TSLIG2, TSLIG3B, TSN, TSNARE1, TSNAX, TSNAX-DISC1, TSNAX-DT, TSNAXIP1,
TSPAN10, TSPAN3, TSPAN4, TSR3, TSSC4, TSSK6, TST, TTBK1, TTC14, TTC14-DT, TTC17, TTC21A, TTC21B, TTC23, TTC23L, TTC23L-AS1, TTC27, TTC28, TTC3, TTC32, TTC4, TTF2, TTI1, TTI2, TTLL11,
TTLL4, TTLL5, TUBA1B, TUBB, TUBB2A, TUBB4B, TUBE1, TUBGCP5, TUBGCP6, TUFM, TUT1, TUT7, TVP23B, TWNK, TXK, TXNDC15, TXNDC17, TXNDC9, TXNL1, TXNRD2, TYK2, TYW3, TYW5, TZMP1, U2AF1L4,
U2SURP, U2SURP-AS1, UBA1, UBA2, UBA52, UBALD1, UBAP2, UBAP2L, UBB, UBC, UBE2B, UBE2D2, UBE2E3, UBE2F, UBE2F-SCLY, UBE2G2, UBE2I, UBE2J2, UBE2L3, UBE2N, UBE2V1, UBE2Z, UBE3B, UBE3C, UBE4A,
UBE4B, UBFD1, UBIAD1, UBL5, UBL7, UBL7-DT, UBN2, UBOX5, UBQLN1, UBQLN1-AS1, UBQLN2, UBQLN4, UBR4, UBR5, UBR7, UBXN1, UBXN2A, UBXN2B, UBXN6, UBXN7, UCHL5, UCKL1, UFC1, UFM1, UFSP2,
UGGT1, UHRF2, UIMC1, ULK2, ULK4, UMAD1, UMPS, UNC50, UNC5A, UPF1, UQCC1, UQCC4, UQCC6, UQCRC2, UQCRH, URAHP, URB2, URM1, UROD, UROS, USB1, USE1, USF2, USP10, USP13,
USP14, USP15, USP16, USP19, USP2, USP2-AS1, USP20, USP24, USP3, USP30, USP39, USP4, USP42, USP47, USP48, USP54, USP7, USP8, USPL1, UTP23, UTP25, UTP3, UTP4, UTP6, UXT,
VAMP1, VAMP2, VAMP7, VANGL2, VARS1, VARS2, VASN, VASP, VAV3, VCPIP1, VCPKMT, VDAC2, VEPH1, VEZF1, VIRMA, VIRMA-DT, VMAC, VPS13B, VPS13B-DT, VPS13D, VPS25, VPS26C, VPS28, VPS29, VPS35L,
VPS37A, VPS37B, VPS37D, VPS45, VPS4B, VPS50, VPS51, VPS52, VPS72, VPS9D1, VRK2, VTA1, VTRNA1-1, VTRNA1-2, VTRNA1-3, VWA8, VWA8-AS1, WAC, WAPL, WAPL-DT, WARS1, WASF1, WASF2, WASL, WASL-DT,
WBP2, WBP2NL, WDFY1, WDFY2, WDFY3, WDFY3-AS2, WDPCP, WDR11, WDR11-DT, WDR13, WDR18, WDR24, WDR25, WDR31, WDR36, WDR43, WDR45, WDR45B, WDR48, WDR5, WDR53, WDR54, WDR62, WDR70, WDR74,
WDR75, WDR77, WDR82, WDR83, WDR83OS, WDR87, WEE1, WEE2-AS1, WFDC3, WHR1, WIPF2, WIPI1, WIPI2, WIZ, WNK1, WRAP53, WTIP, WWC2, WWOX, XAB2, XNDC1N, XPC, XPNPEP3, XPO1, XPO6,
XPO7, XRCC5, XRN1, XTBD1, XXYLT1, YAP1, YAP1-DT, YARS2, YBX3, YDJC, YIPF2, YIPF3, YIPF4, YJU2, YJU2B, YKT6, YLPM1, YME1L1, YOD1, YPEL3, YPEL3-DT, YTHDC1, YTHDF1, YTHDF2, YWHAE,
YWHAG, YWHAZ, YY1AP1, Y_RNA, Z93241.1, ZBED11, ZBED5, ZBED5-AS1, ZBED6, ZBED8, ZBTB10, ZBTB22, ZBTB24, ZBTB34, ZBTB35, ZBTB4, ZBTB40, ZBTB43, ZBTB45, ZBTB5, ZBTB6, ZBTB7A, ZC3H10, ZC3H11A, ZC3H13,
ZC3H14, ZC3H18, ZC3H3, ZC3H4, ZC3H6, ZC3H7A, ZC3HC1, ZCCHC14, ZCCHC2, ZCCHC4, ZCCHC9, ZCWPW2, ZDHHC1, ZDHHC14, ZDHHC16, ZDHHC18, ZDHHC3, ZDHHC5, ZEB1, ZEB1-AS1, ZER1, ZFAND2A, ZFAND2A-DT, ZFAND3, ZFAND3-DT,
ZFAND4, ZFAND6, ZFAS1, ZFAT, ZFC3H1, ZFP1, ZFP36L1, ZFP62, ZFP91, ZFPL1, ZFTRAF1, ZFX, ZFX-AS1, ZFYVE1, ZFYVE28, ZGPAT, ZKSCAN1, ZKSCAN2, ZKSCAN4, ZKSCAN8, ZMIZ1, ZMIZ1-AS1, ZMPSTE24, ZMYM3, ZMYM4,
ZMYND8, ZNF10, ZNF106, ZNF112, ZNF136, ZNF141, ZNF148, ZNF155, ZNF160, ZNF165, ZNF182, ZNF185, ZNF195, ZNF2, ZNF202, ZNF205, ZNF212, ZNF213-AS1, ZNF219, ZNF22-AS1, ZNF221, ZNF223, ZNF224, ZNF225, ZNF225-AS1,
ZNF226, ZNF23, ZNF236-DT, ZNF251, ZNF253, ZNF256, ZNF26, ZNF266, ZNF268, ZNF276, ZNF280C, ZNF280D, ZNF286A, ZNF292, ZNF3, ZNF302, ZNF317, ZNF319, ZNF331, ZNF333, ZNF337, ZNF341-AS1, ZNF346, ZNF350, ZNF354B,
ZNF354C, ZNF367, ZNF384, ZNF398, ZNF408, ZNF414, ZNF419, ZNF420, ZNF425, ZNF426, ZNF426-DT, ZNF439, ZNF444, ZNF451, ZNF460, ZNF460-AS1, ZNF461, ZNF48, ZNF484, ZNF490, ZNF500, ZNF512B, ZNF514, ZNF524, ZNF525,
ZNF529, ZNF529-AS1, ZNF544, ZNF549, ZNF554, ZNF557, ZNF559, ZNF559-ZNF177, ZNF568, ZNF56P, ZNF57, ZNF572, ZNF577, ZNF579, ZNF580, ZNF581, ZNF583, ZNF585A, ZNF585B, ZNF587B, ZNF596, ZNF605, ZNF606, ZNF606-AS1, ZNF609,
ZNF614, ZNF615, ZNF616, ZNF627, ZNF628, ZNF646, ZNF649, ZNF649-AS1, ZNF653, ZNF668, ZNF696, ZNF70, ZNF710, ZNF718, ZNF721, ZNF74, ZNF740, ZNF765, ZNF770, ZNF773, ZNF775, ZNF778, ZNF778-DT, ZNF784, ZNF791,
ZNF805, ZNF821, ZNF829, ZNF830, ZNF837, ZNF839, ZNF85, ZNF850, ZNF850-DT, ZNF865, ZNF891, ZNFX1, ZNHIT2, ZNHIT3, ZNHIT6, ZNRD2, ZNRF3, ZRANB2, ZRANB2-DT, ZRANB3, ZSCAN22, ZSCAN25, ZSCAN9, ZSWIM6, ZSWIM8,
ZSWIM9, ZUP1, ZWILCH, ZYG11B, ZZEF1, ZZZ3
